Disease: Analgesic Overuse Headache
Species: Homo sapiens
Database: DisGeNET, all sources
UMLS: C0522254
Class: Disease or Syndrome

Score below 0.1, mostly text-mined (28):
- CALCA (calcitonin related polypeptide alpha)
- S100A12 (S100 calcium binding protein A12)
- DRD2 (dopamine receptor D2)
- SLC6A4 (solute carrier family 6 member 4)
- STIN2-VNTR
- APOA1 (apolipoprotein A1)
- APOE (apolipoprotein E)
- BDNF (brain derived neurotrophic factor)
- COMT (catechol-O-methyltransferase)
- ACE (angiotensin I converting enzyme)
- HTR1A (5-hydroxytryptamine receptor 1A)
- HTR1F (5-hydroxytryptamine receptor 1F)
- KRT7 (keratin 7)
- MTHFR (methylenetetrahydrofolate reductase)
- OTC (ornithine transcarbamylase)
- PNOC (prepronociceptin)
- SFSWAP (splicing factor SWAP)
- SLC1A2 (solute carrier family 1 member 2)
- TAL1 (TAL bHLH transcription factor 1, erythroid differentiation factor)
- TYMS (thymidylate synthetase)
- WFS1 (wolframin ER transmembrane glycoprotein)
- HDAC3 (histone deacetylase 3)
- RAMP1 (receptor activity modifying protein 1)
- SCN11A (sodium voltage-gated channel alpha subunit 11)
- PYCARD (PYD and CARD domain containing)
- ITSN2 (intersectin 2)
- SCLY (selenocysteine lyase)
- GOLPH3 (golgi phosphoprotein 3)
